# STK4

Organism: Homo sapiens
Source: Harmonizome dataset KEA Substrates of Kinases
Set type: kinase
Association: substrate-kinase associations from low-throughput or high-throughput phosphoproteomics data
Measurement: association by data aggregation

serine/threonine kinase 4. The protein encoded by this gene is a cytoplasmic kinase that is structurally similar to the yeast Ste20p kinase, which acts upstream of the stress-induced mitogen-activated protein kinase cascade. The encoded protein can phosphorylate myelin basic protein and undergoes autophosphorylation. A caspase-cleaved fragment of the encoded protein has been shown to be capable of phosphorylating histone H2B. The particular phosphorylation catalyzed by this protein has been correlated with apoptosis, and it's possible that this protein induces the chromatin condensation observed in this process. [provided by RefSeq, Jul 2008] (NCBI Entrez Gene Database, 6789)

Genes (11):
- H2BC3 (H2B clustered histone 3)
- AURKB (aurora kinase B)
- TNNI3 (troponin I3, cardiac type)
- STK38 (serine/threonine kinase 38)
- ABL1 (ABL proto-oncogene 1, non-receptor tyrosine kinase)
- STK4 (serine/threonine kinase 4)
- PRDX1 (peroxiredoxin 1)
- H2AX (H2A.X variant histone)
- FOXO3 (forkhead box O3)
- SAV1 (salvador family WW domain containing protein 1)
- MOB1B (MOB kinase activator 1B)

Link: http://www.ncbi.nlm.nih.gov/gene/6789
